GO term: response to anoxia
Species: Drosophila melanogaster
Database: Gene Ontology annotations
Description: Any process that results in a change in state or activity of a cell or an organism (in terms of movement, secretion, enzyme production, gene expression, etc.) as a result of a stimulus indicating a decline in oxygen levels to trace amounts, <0.1%.
Identifier: GO:0034059
Synonyms: response to anoxic stress
Parent terms: is a response to stress; is a response to decreased oxygen levels
Child terms with annotated genes: cellular response to anoxia (2)
Aspect: biological process
Evidence codes: IDA direct assay; IMP mutant phenotype

Genes annotated directly (4):
- chico (chico): involved in, IDA PMID:19412543
- Mrp4 (Multidrug resistance protein 4): involved in, IMP PMID:17284667
- fau (fau): involved in, IMP PMID:9878744
- InR (Insulin-like receptor): involved in, IDA PMID:19412543

Further genes annotated to more specific terms (2):
- trpl (transient receptor potential-like)
- trp (transient receptor potential)
